microRNA set: AMP-activated protein kinase activity (GO:0004679)
Species: Homo sapiens
Database: miEAA, GO Annotations indirect mature

microRNAs (150):
- hsa-let-7b-5p
- hsa-miR-1-5p
- hsa-miR-101-3p
- hsa-miR-103a-3p
- hsa-miR-1206
- hsa-miR-122-5p
- hsa-miR-1224-3p
- hsa-miR-1250-3p
- hsa-miR-1260a
- hsa-miR-1260b
- hsa-miR-1273h-3p
- hsa-miR-128-3p
- hsa-miR-1292-5p
- hsa-miR-1298-5p
- hsa-miR-1305
- hsa-miR-130a-3p
- hsa-miR-130b-3p
- hsa-miR-137-3p
- hsa-miR-141-3p
- hsa-miR-146a-3p
- hsa-miR-148b-3p
- hsa-miR-150-5p
- hsa-miR-153-5p
- hsa-miR-154-3p
- hsa-miR-15a-5p
- hsa-miR-15b-5p
- hsa-miR-16-2-3p
- hsa-miR-16-5p
- hsa-miR-182-5p
- hsa-miR-186-5p
- hsa-miR-192-5p
- hsa-miR-195-3p
- hsa-miR-195-5p
- hsa-miR-19a-3p
- hsa-miR-19b-3p
- hsa-miR-200a-3p
- hsa-miR-21-5p
- hsa-miR-2116-3p
- hsa-miR-216b-5p
- hsa-miR-2276-5p
- hsa-miR-26a-5p
- hsa-miR-26b-3p
- hsa-miR-26b-5p
- hsa-miR-27a-3p
- hsa-miR-297
- hsa-miR-299-3p
- hsa-miR-29b-3p
- hsa-miR-29c-3p
- hsa-miR-301a-3p
- hsa-miR-301a-5p
- hsa-miR-301b-3p
- hsa-miR-301b-5p
- hsa-miR-302c-5p
- hsa-miR-30a-5p
- hsa-miR-30c-5p
- hsa-miR-30e-5p
- hsa-miR-3149
- hsa-miR-3166
- hsa-miR-3190-3p
- hsa-miR-33a-5p
- hsa-miR-3613-5p
- hsa-miR-3658
- hsa-miR-3666
- hsa-miR-3667-3p
- hsa-miR-3668
- hsa-miR-3678-3p
- hsa-miR-3690
- hsa-miR-382-3p
- hsa-miR-3921
- hsa-miR-424-5p
- hsa-miR-4251
- hsa-miR-4295
- hsa-miR-432-5p
- hsa-miR-4329
- hsa-miR-4469
- hsa-miR-4471
- hsa-miR-4491
- hsa-miR-450a-1-3p
- hsa-miR-451b
- hsa-miR-454-3p
- hsa-miR-4635
- hsa-miR-4638-3p
- hsa-miR-4653-5p
- hsa-miR-4657
- hsa-miR-4698
- hsa-miR-4713-5p
- hsa-miR-4715-3p
- hsa-miR-4719
- hsa-miR-4720-3p
- hsa-miR-4727-5p
- hsa-miR-4729
- hsa-miR-4733-3p
- hsa-miR-4761-5p
- hsa-miR-4769-3p
- hsa-miR-4771
- hsa-miR-4781-3p
- hsa-miR-4803
- hsa-miR-4804-3p
- hsa-miR-483-3p
- hsa-miR-487a-3p
- hsa-miR-494-3p
- hsa-miR-495-5p
- hsa-miR-497-5p
- hsa-miR-500a-5p
- hsa-miR-510-3p
- hsa-miR-515-5p
- hsa-miR-519a-3p
- hsa-miR-519b-3p
- hsa-miR-519c-3p
- hsa-miR-519e-5p
- hsa-miR-520d-5p
- hsa-miR-524-5p
- hsa-miR-526b-5p
- hsa-miR-532-3p
- hsa-miR-548e-5p
- hsa-miR-561-3p
- hsa-miR-567
- hsa-miR-5680
- hsa-miR-5687
- hsa-miR-5696
- hsa-miR-578
- hsa-miR-579-3p
- hsa-miR-580-3p
- hsa-miR-582-5p
- hsa-miR-597-3p
- hsa-miR-607
- hsa-miR-615-3p
- hsa-miR-627-3p
- hsa-miR-642a-5p
- hsa-miR-652-3p
- hsa-miR-664b-3p
- hsa-miR-665
- hsa-miR-6734-3p
- hsa-miR-6749-3p
- hsa-miR-675-3p
- hsa-miR-6761-5p
- hsa-miR-6780a-3p
- hsa-miR-6817-5p
- hsa-miR-6833-5p
- hsa-miR-6838-5p
- hsa-miR-6853-3p
- hsa-miR-6887-3p
- hsa-miR-6892-3p
- hsa-miR-7154-5p
- hsa-miR-7844-5p
- hsa-miR-8059
- hsa-miR-8060
- hsa-miR-8063
- hsa-miR-9-5p
- hsa-miR-98-5p
